Organism: Homo sapiens
Source: Enrichr library Enrichr Users Contributed Lists 2020
Set type: gene lists contributed by users
Resource: https://maayanlab.cloud/Enrichr

Genes (21):
- CCL4 (C-C motif chemokine ligand 4)
- CCL4L1 (C-C motif chemokine ligand 4 like 1)
- CCL4L2 (C-C motif chemokine ligand 4 like 2)
- CRABP1 (cellular retinoic acid binding protein 1)
- IGKV3-11 (immunoglobulin kappa variable 3-11)
- IGKV3-15 (immunoglobulin kappa variable 3-15)
- IGKV3-20 (immunoglobulin kappa variable 3-20)
- IGKV3-7 (immunoglobulin kappa variable 3-7 (non-functional))
- IGKV3D-11 (immunoglobulin kappa variable 3D-11)
- IGKV3D-15 (immunoglobulin kappa variable 3D-15)
- IGKV3D-20 (immunoglobulin kappa variable 3D-20)
- IGKV3D-7 (immunoglobulin kappa variable 3D-7)
- IGKV3OR2-268 (immunoglobulin kappa variable 3/OR2-268 (non-functional))
- IGLC7 (immunoglobulin lambda constant 7)
- NNAT (neuronatin)
- NPY (neuropeptide Y)
- PF4 (platelet factor 4)
- PF4V1 (platelet factor 4 variant 1)
- SAPCD1 (suppressor APC domain containing 1)
- SNCG (synuclein gamma)
- SST (somatostatin)

Set: Genes upregulated in the Myriad vs Core pieces in freshly harvested GBM samples
